Organism: Homo sapiens
Source: miEAA, miRTarBase mature

microRNAs (22):
- hsa-miR-145-5p
- hsa-miR-3199
- hsa-miR-335-5p
- hsa-miR-365a-5p
- hsa-miR-365b-5p
- hsa-miR-4521
- hsa-miR-4709-3p
- hsa-miR-4712-5p
- hsa-miR-4731-5p
- hsa-miR-488-3p
- hsa-miR-5195-3p
- hsa-miR-541-5p
- hsa-miR-5589-5p
- hsa-miR-5681a
- hsa-miR-6730-5p
- hsa-miR-6731-3p
- hsa-miR-6768-3p
- hsa-miR-770-5p
- hsa-miR-7844-5p
- hsa-miR-7854-3p
- hsa-miR-8052
- hsa-miR-98-5p

microRNA set: ZFAND3
